Organism: Homo sapiens
Source: DISEASES (Jensen lab), experiments channel; confidence from 1 to 5

Genes annotated directly: confidence 1, TIGA (129):
UTP23, DACT1, BOC, ATXN2, SLCO2A1, SH2B3, CHD1, SLC2A4RG, RAD21, AAMP, RGMB, PTPN1, TMBIM1, COL15A1, SLC11A1, CFAP44, NXPH4, VTI1A, JPH2, DAGLA, PIBF1, ENTPD7, BMP2, KLF5, ALG5,
AAGAB, TET2, ABR, TMEM258, LIME1, CDH3, TRPC6, SLC25A28, AP1M1, TNFRSF6B, BMP5, MRM3, SCNN1A, RFXAP, RAB6B, DHCR24, ANAPC10, ZGPAT, STAT6, ARPC2, TIMM22, ZBTB46, ZDHHC6, NEMP1, HAO1,
RTEL1, TOX2, EPS15L1, FADS1, CATIP, CDH1, CIMAP2, VIL1, PLEKHG6, HMGCLL1, LTBR, NKX2-3, TULP1, UTP11, HLA-DQA1, MYO1A, SF3A3, STMN3, PREX1, SLC12A7, COL4A2, NXN, SLC6A3, CTDSP1, APC,
FHL3, MZF1, HLA-DRB1, TTC4, ARFRP1, HHIP, PIRT, CD9, PPIF, QTGAL, METRNL, SMAD9, KLF2, SRP19, SHMT2, CDKN2B, SMAD3, TTC33, ASAH2B, NAB2, HLA-DRB5, MYRF, RAB20, ARFGEF2, PLCL1,
TTC22, LRP1, LPAR1, RYK, LAMC1, FKBP5, FADS2, PARS2, DMRTA1, ANGPTL5, POU3F1, GPBAR1, PNKD, COXFA4L2, FADS3, TANC1, TNFRSF1A, ADPRM, INPP5B, SHCBP1L, FEN1, GOLGA8N, GMEB2, ZCCHC24, TMEM220,
GALNT12, PITX1, MROH7, A1CF

Genes annotated directly: confidence 2, TIGA (39):
ADRM1, ARHGAP11A, ATF1, BMP4, BTG4, CABLES2, CCND2, CEP89, CHRDL2, CLPTM1L, CTIF, DIP2B, EIF3H, FAAP24, FGF23, FMN1, GPATCH1, GREM1, LAMA5, LIPT2, OSBPL2, POLD3, POU2AF1, POU2AF2, POU2AF3,
POU5F1B, RBBP8NL, RHPN2, RNF169, RPS21, SCG5, SLC6A18, SLC6A19, SMAD7, TERT, TIGAR, TMPRSS12, XRRA1, ZMIZ1

Term: colorectal adenoma
An intestinal benign neoplasm that has material basis in epithelial tissue of glandular origin and is located in colon and located in rectum.
Identifier: DOID:0050860
Parent terms: is a intestinal benign neoplasm; is a adenoma; is a Colorectal Neoplasms
